Transcription factor: ZNF417 (zinc finger protein 417)
Species: Homo sapiens
Database: ChEA3 tissue library, circulatory
Content: genes co-expressed with the factor in samples of this tissue

Co-expressed genes (300):
ZNF148, ZNF160, ZNF197, RALGAPA1, SNX13, SBF2, CEP350, ZNF615, ZNF283, DMXL1, KCTD18, SETX, ZNF248, ZNF555, ZDBF2, ZNF225, FBXL4, SPG11, MLH3, MTO1, CHD9, ZBED6, TRIM23, ZNF470, ERCC6L2,
ANKRD36, GPATCH2L, KIDINS220, ZNF776, ANKAR, RP11-252A24.2, KRIT1, ZNF587B, BLTP1, UBR2, NAB1, TTBK2, CPLANE1, ZFP14, VPS13A, NBEAL1, WDR7, DOP1A, AHI1, USP34, SAMD8, XRN1, BCLAF3, ALG11, ZNF460,
TBCK, ELF2, GOLGB1, RELCH, ZFP30, FEM1B, TOGARAM1, ANGEL2, SMAD4, RUFY3, ATP11B, WHAMMP3, PPP2R2B, ZNF141, ZNF136, PPP1R12A, ZNF605, HMBOX1, HELZ, FER, MED13, MON2, VPS13B, SHPRH, UBE3A,
ZDHHC17, SLC60A2, ERBIN, UBR1, KDM5A, BRAF, ZNF808, ZNF451, ZNF347, CRYBG3, RP11-274B21.1, PTAR1, ZNF814, ZNF264, DST, SH3YL1, EDRF1, ZZZ3, ZNF638, ZNF525, ZNF549, POLR1HASP, POLK, RLF, LRIG2,
ARHGAP12, ZNF510, BTAF1, KIAA2012, TCP11L2, KMT2C, JMY, ZNF519, DZIP3, ZNF644, ZNF546, DYRK2, PHF20L1, RCVRN, ANKRD36C, NDUFB4P1, AGO3, DELEC1, BIRC6, NCOA2, MYO9A, TBL1XR1, AC024560.3, SLC2A5, BRD10,
KLF12, ARID2, ZNF44, USP33, CCDC186, TASOR, SLC38A9, CCDC66, EPC2, CCDC7, USP47, PUS7L, SLC1A6, PDXDC2P, KANSL1L, SMC5, GABPB2, SLC13A4, PCNX4, NPHP3, PIKFYVE, VCPIP1, OGA, CTD-2245F17.3, PHF3,
PJA2, PCCA, ZBTB41, CLASP2, RAPGEF6, INPP4A, MIB1, USP45, UBR3, KIAA0232, ATAD2B, ZNF441, SENP6, TAF1, ZNF611, ZNF292, TRIM4, PTPN4, ALMS1, TMF1, BRWD1, ZNF440, ZNF445, DOK6, PPIP5K2,
VPS13C, FBXL3, PAXBP1, THADA, CAPS2, TMEM161B, TUT4, FAM135B, DENND1B, CAPN7, AKAP9, CEP162, B3GALT5, PCNX1, AC003989.3, CEP97, PWWP2A, ZMYM2, DYNC2H1, TAOK1, FAM135A, ZNF407, FBXO25, ZBTB44, DENND4A,
REV1, ZRANB1, RP11-603K19.1, MIA3, ACADSB, ZNF841, EFCAB13, NOTCH2NLA, OXR1, ZNF791, ZNF619, ZNF621, CLHC1, MAGI2, ZNF252P, BDP1, RBAK, PRDM5, APPL1, SETDB2, NMNAT1, ZNF83, NF1, RP11-33B1.1, FAM47E,
RP3-472M2.2, ZNF654, RGPD5, ERVW-1, DYRK1A, ZNF37BP, ZC3H11A, USP9X, ZNF765, ZNF37A, NSD3, GAPVD1, ZNF548, MORC3, SLC6A20, ZNF236, LYST, RIF1, SYNE1, CLOCK, GCC2, STX17, TRIM52, CCDC144BP, ZNF788P,
C6orf163, ZBTB37, CPN2, GOLGA2P5, ZFYVE16, RNASEL, DNAJB14, CLK4, BOD1L1, LPO, VNN3P, ZNF780B, PHIP, SETD2, ATG2B, DICER1, ZNF429, PPP4R2, RORA, PEX1, LTN1, KIAA0825, HCFC2, RHOT1, RNF217,
HLA-L, MKLN1, TTC14, SPAG9, RYKP1, ANKHD1, DMTF1, SPEF2, IRAK1BP1, UBR5, VPS54, ZNF75D, ESYT2, ZNF626, ZNF280D, ZNF81, PHB1P19, SMAD2, AP3B2, ZNF736, USP15, KRT18P57, PLGLB1, FAM151B, LNPEP
